Organism: Homo sapiens
Source: miEAA, miRWalk GO mature

microRNAs (14):
hsa-miR-16-5p, hsa-miR-340-5p, hsa-miR-484, hsa-miR-335-5p, hsa-miR-93-5p, hsa-miR-10a-5p, hsa-miR-24-3p, hsa-miR-296-3p, hsa-miR-192-5p, hsa-miR-124-3p, hsa-miR-186-5p, hsa-miR-215-5p, hsa-miR-98-5p, hsa-miR-142-3p

microRNA set: GO0045494 photoreceptor cell maintenance
